Dystrophin-sarcoglycan-syntrophin complex, skeletal muscle
Homo sapiens, Harmonizome dataset CORUM Protein Complexes

Link: http://mips.helmholtz-muenchen.de/genre/proj/corum/complexdetails.html?id=337
Set type: protein complex
Association: protein-protein complex associations from curated complexes
Measurement: association by literature curation

Genes (8):
SGCD, DMD, SNTG1, SNTB1, SGCG, SGCB, SGCA, SNTB2
